Organism: Arabidopsis thaliana
Source: miEAA, GO Annotations indirect mature

microRNAs (1):
- ath-miR408-3p

microRNA set: extracellular matrix (GO:0031012)
